mmu-miR-7242-5p
Mus musculus, DIANA-TarBase v9

Targets supported by HITS-CLIP (27):
- Rnf123 (ring finger protein 123)
- Cnot1 (CCR4-NOT transcription complex, subunit 1)
- Tbc1d10b (TBC1 domain family, member 10b)
- Gstp3 (glutathione S-transferase pi 3)
- Dnajc11 (DnaJ heat shock protein family (Hsp40) member C11)
- Safb (scaffold attachment factor B)
- Dusp11 (dual specificity phosphatase 11 (RNA/RNP complex 1-interacting))
- Zfp292 (zinc finger protein 292)
- Cant1 (calcium activated nucleotidase 1)
- Mphosph8 (M-phase phosphoprotein 8)
- Kmt2a (lysine (K)-specific methyltransferase 2A)
- Nfkbid (nuclear factor of kappa light polypeptide gene enhancer in B cells inhibitor, delta)
- Otud4 (OTU domain containing 4)
- Rtn4 (reticulon 4)
- Chd8 (chromodomain helicase DNA binding protein 8)
- H1f3 (H1.3 linker histone, cluster member)
- Pank3 (pantothenate kinase 3)
- Dhcr24 (24-dehydrocholesterol reductase)
- Slc19a2 (solute carrier family 19 (thiamine transporter), member 2)
- Lmna (lamin A)
- Hemgn (hemogen)
- Cdc37 (cell division cycle 37)
- Tnpo1 (transportin 1)
- Bend4 (BEN domain containing 4)
- Cltc (clathrin heavy chain)
- Zfp646 (zinc finger protein 646)
- Eif3a (eukaryotic translation initiation factor 3, subunit A)
